HLA-G (Homo sapiens): relations recorded in curated interaction databases

HLA-G interacts with ADAM10 (BioGRID) [PMID 33961781]; ADAM21 (BioGRID) [PMID 33961781]; ADGRF1 (BioGRID) [PMID 33961781]; ADGRG1 (BioGRID) [PMID 33961781]; ANKRD46 (BioGRID) [PMID 33961781]; ARSG (BioGRID) [PMID 33961781]; ASIC1 (BioGRID) [PMID 33961781]; B2M (BIND/IntAct/DIP/HPRD) [PMID 9545232, 10634787, 15718280, 17056715, 32575403]; B3GNT3 (BioGRID) [PMID 33961781]; BSCL2 (BioGRID) [PMID 33961781]; CADM4 (BioGRID) [PMID 33961781]; CALR (HPRD) [PMID 9545232]; CANX (HPRD) [PMID 9545232]; CD8A (IntAct/BioGRID) [PMID 1908512, 10809759, 12853576]; CDC42 (BioGRID) [PMID 31478661]; CHST12 (BioGRID) [PMID 33961781]; CHST14 (BioGRID) [PMID 33961781]; CLPTM1 (BioGRID) [PMID 33961781]; CLSTN3 (BioGRID) [PMID 33961781]; CNNM4 (BioGRID) [PMID 33961781]; CNPY3 (BioGRID) [PMID 36966971]; COPB1 (BioGRID/HPRD) [PMID 12582157]; CYB5D2 (BioGRID) [PMID 33961781]; DCAKD (BioGRID) [PMID 33961781]; DGCR2 (BioGRID) [PMID 33961781].
HLA-G interacts with DIPK2A (BioGRID) [PMID 33961781]; DNAJC16 (BioGRID) [PMID 33961781]; ECE1 (BioGRID) [PMID 33961781]; ENTPD2 (BioGRID) [PMID 33961781]; ENTPD6 (BioGRID) [PMID 33961781]; ERVMER34-1 (BioGRID) [PMID 33961781]; ESR1 (IntAct/BioGRID) [PMID 31527615]; FAF2 (BioGRID) [PMID 22939629]; FZD6 (BioGRID) [PMID 33961781]; GABRQ (BioGRID) [PMID 33961781]; GGT7 (BioGRID) [PMID 33961781]; GPX8 (BioGRID) [PMID 33961781]; H2AX (BIND/IntAct) [PMID 15718280, 16455647]; HAPLN3 (BioGRID) [PMID 33961781]; HLA-A (IntAct/BioGRID) [PMID 17353931, 28514442, 33961781]; HLA-B (IntAct/BioGRID) [PMID 28514442, 33961781]; HLA-C (IntAct/BioGRID) [PMID 26186194, 28514442, 33961781]; HLA-DPB1 (BioGRID) [PMID 33961781]; HLA-DQB1 (BioGRID) [PMID 33961781]; HLA-DRA (BioGRID) [PMID 33961781]; HLA-DRB1 (BioGRID) [PMID 33961781]; HLA-DRB3 (BioGRID) [PMID 33961781]; HLA-E (IntAct/BioGRID/HPRD) [PMID 9545232, 18083576, 28514442, 33961781]; HLA-F (IntAct/BioGRID/HPRD) [PMID 9545232, 28514442, 33961781]; HLA-H (BioGRID) [PMID 33961781].
HLA-G interacts with HS2ST1 (BioGRID) [PMID 33961781]; HS6ST2 (BioGRID) [PMID 33961781]; HYAL2 (BioGRID) [PMID 33961781]; JAG2 (BioGRID) [PMID 33961781]; KIR2DL4 (IntAct/BioGRID/HPRD) [PMID 10190900, 16487070]; KLRC1 (IntAct) [PMID 18083576, 32575403]; KLRC2 (IntAct) [PMID 18083576]; KLRD1 (IntAct/HPRD) [PMID 9405670, 18083576]; LAMB3 (BioGRID) [PMID 33961781]; LARGE2 (BioGRID) [PMID 33961781]; LEMD3 (BioGRID) [PMID 33961781]; LILRB1 (IntAct/BioGRID/HPRD) [PMID 9933109, 12853576, 16455647, 19583775, 24018270]; LILRB2 (IntAct/DIP/BioGRID) [PMID 12853576, 16455647, 17056715, 22802125, 24018270, 24899623 and 1 more]; LMF1 (BioGRID) [PMID 33961781]; LRIG2 (BioGRID) [PMID 33961781]; LRP5 (BioGRID) [PMID 33961781]; LRP6 (BioGRID) [PMID 33961781]; MAN2A2 (BioGRID) [PMID 33961781]; MBTPS1 (BioGRID) [PMID 33961781]; MEGF8 (BioGRID) [PMID 33961781]; MGRN1 (BioGRID) [PMID 33961781]; MR1 (BioGRID) [PMID 33961781]; MRC2 (BioGRID) [PMID 33961781]; MSLN (BioGRID) [PMID 33961781]; NLGN2 (BioGRID) [PMID 33961781].
HLA-G interacts with OLFM2 (BioGRID) [PMID 33961781]; ONECUT1 (BIND) [PMID 14988562]; OSBPL8 (BioGRID) [PMID 33961781]; P4HTM (BioGRID) [PMID 33961781]; PBXIP1 (BioGRID) [PMID 33961781]; PDIA3 (HPRD) [PMID 9545232]; PIGO (BioGRID) [PMID 33961781]; PKMYT1 (BioGRID) [PMID 33961781]; PLXNA1 (BioGRID) [PMID 33961781]; PLXNA3 (BioGRID) [PMID 33961781]; PLXNB2 (BioGRID) [PMID 33961781]; POM121C (BioGRID) [PMID 33961781]; POMGNT1 (BioGRID) [PMID 33961781]; POMGNT2 (BioGRID) [PMID 33961781]; PON2 (BioGRID) [PMID 33961781]; PRF1 (BioGRID) [PMID 33961781]; PRXL2A (IntAct/BioGRID) [PMID 28514442, 33961781]; PTPRC (IntAct) [PMID 32575403]; PTPRO (BioGRID) [PMID 27432908]; PTPRU (BioGRID) [PMID 33961781]; RDH11 (BioGRID) [PMID 33961781]; RNF123 (BioGRID) [PMID 29676528]; ROR2 (BioGRID) [PMID 33961781]; SCNN1A (BioGRID) [PMID 33961781]; SEL1L3 (BioGRID) [PMID 33961781].
HLA-G interacts with SEMA4G (BioGRID) [PMID 33961781]; SEMA6B (BioGRID) [PMID 33961781]; SGCB (BioGRID) [PMID 33961781]; SLC25A4 (BioGRID) [PMID 33961781]; SLC39A6 (BioGRID) [PMID 33961781]; SPINT1 (BioGRID) [PMID 33961781]; ST14 (BioGRID) [PMID 33961781]; STIM1 (BioGRID) [PMID 33961781]; SUN1 (BioGRID) [PMID 33961781]; SUN2 (BioGRID) [PMID 33961781]; SUSD2 (BioGRID) [PMID 33961781]; TAF1 (BIND) [PMID 12808131]; TAP1 (BioGRID/HPRD) [PMID 9103419]; TAP2 (BioGRID) [PMID 9103419]; TAPBP (HPRD) [PMID 9545232]; TBL2 (BioGRID) [PMID 33961781]; TGFBR1 (BioGRID) [PMID 33961781]; TMEM131 (BioGRID) [PMID 33961781]; TMEM131L (BioGRID) [PMID 33961781]; TMEM30A (BioGRID) [PMID 33961781]; TMEM39A (BioGRID) [PMID 33961781]; TMEM67 (BioGRID) [PMID 33961781]; TTC13 (BioGRID) [PMID 33961781]; TTC17 (BioGRID) [PMID 33961781]; UGT8 (BioGRID) [PMID 33961781].
HLA-G interacts with UXS1 (BioGRID) [PMID 33961781].